tRNA thio-modification
Rattus norvegicus, Gene Ontology annotations

The addition a sulfur atom to a nucleotide in a tRNA molecule.

Identifier: GO:0034227
Synonyms: tRNA thiolation
Parent terms: is a tRNA modification
Child terms with annotated genes: tRNA wobble position uridine thiolation (6); mitochondrial tRNA thio-modification (1)
Aspect: biological process
Evidence codes: IEA electronic annotation; ISO sequence orthology; ISS sequence or structural similarity

Genes annotated directly (4):
- Ctu2 (cytosolic thiouridylase subunit 2): involved in, IEA; ISS
- Ctu1 (cytosolic thiouridylase subunit 1): involved in, IEA; ISS
- Urm1 (ubiquitin related modifier 1): involved in, IEA; ISO
- Mocs3 (molybdenum cofactor synthesis 3): involved in, IEA; ISO

Further genes annotated to more specific terms (2):
Mpst, Trmu
